Organism: Homo sapiens
Source: MSigDB 2026.2.Hs, GO biological process

Members (10):
- TLR4 (toll like receptor 4)
- TIRAP (TIR domain containing adaptor protein)
- TGFB1 (transforming growth factor beta 1)
- LPL (lipoprotein lipase)
- DEFB124 (defensin beta 124)
- MIF (macrophage migration inhibitory factor)
- TNF (tumor necrosis factor)
- HMGB1 (high mobility group box 1)
- CD74 (CD74 molecule)
- POSTN (periostin)

Gene list: GOBP_POSITIVE_REGULATION_OF_CHEMOKINE_C_X_C_MOTIF_LIGAND_2_PRODUCTION
positive regulation of chemokine (C-X-C motif) ligand 2 production
Exact source: GO:2000343
